Organism: Mus musculus
Source: miEAA, GO Annotations indirect mature

microRNAs (7):
mmu-miR-181a-5p, mmu-miR-329-3p, mmu-miR-362-3p, mmu-miR-466i-3p, mmu-miR-615-5p, mmu-miR-684, mmu-miR-712-5p

microRNA set: activation of meiosis (GO:0090427)
